Set: oligosaccharyltransferase complex A
Species: Homo sapiens
Database: Harmonizome dataset GO Cellular Component Annotations 2025
Link: http://amigo.geneontology.org/amigo/term/GO:0160226
Set type: cellular component
Association: gene-cellular component associations from curated gene annotations
Measurement: association by literature curation

Genes (8):
DAD1, DDOST, OST4, OSTC, RPN1, RPN2, STT3A, TMEM258
